Organism: Nakaseomyces glabratus CBS 138
Source: Gene Ontology annotations
Aspect: biological process
Evidence codes: IEA electronic annotation

Genes annotated directly (1):
- BCY1 (cAMP-dependent protein kinase regulatory subunit BCY1): acts upstream of or within, IEA

Further genes annotated to more specific terms (12):
- CAGL0E02233g
- CAGL0E05918g
- CAGL0H08998g
- CAGL0I05852g
- CAGL0I07051g
- CAGL0J06336g
- CAGL0J09328g
- CAGL0J10846g
- CAGL0K06369g
- CAGL0L10648g
- CAGL0M12342g
- PHO80 (Pho80p)

GO term: regulation of protein phosphorylation
Any process that modulates the frequency, rate or extent of addition of phosphate groups into an amino acid in a protein.
Identifier: GO:0001932
Synonyms: regulation of protein amino acid phosphorylation
Parent terms: is a regulation of protein modification process; is a regulation of phosphorylation
Regulates: regulates protein phosphorylation
Child terms with annotated genes: positive regulation of protein phosphorylation (1); regulation of protein kinase activity (12)
